Transcription factor: TCF3 (transcription factor 3) (part 1 of 4)
Species: Homo sapiens
Database: TFLink, small- and large-scale evidence

Targets (13392):
RSF1, SLC25A13, TENT2, GHRHR, SLC15A4, EMC10, TGFBRAP1, PYURF, ADD2, ZSCAN5A, RASSF3, SPATC1L, CLIC5, GSTA4, SGSH, FAM168B, KCNA5, TRBJ2-5, COL19A1, GLT8D1, CCDC88B, GRK6, DPAGT1, ATP12A, CNKSR3,
FBXO46, RSAD1, IGFLR1, MBD1, G3BP2, MOB3A, NT5M, RPLP2, RHEB, VPS29, IGKV1-8, AP1B1, PRKD2, TADA3, CTSV, H1-0, DNAJC12, SEPTIN10, SSR2, TRMO, UFSP1, PPARGC1A, RECQL4, MITF, CCND2,
ANO9, INO80B, CLN5, BUB1B, RPP38, ZHX3, TRMU, FCSK, CLDN1, ANXA4, ARMH1, HACD3, OAS1, ZSWIM6, ABCB10, SLC16A10, ZXDC, COPA, ELL3, ATAD2B, MED7, SECTM1, RNF115, LRP5, TMEM127,
PFAS, PCBP4, TRIM33, CLIC3, DLG1, SMIM29, RPS14, AKAP5, ACTA2, GFI1B, SLC66A3, NUDT21, MYO18B, CACNA1S, NSUN2, ZNF790, PRMT1, TMEM128, DUSP26, GINS4, FBXO10, ZFAND6, MOV10L1, NFYA, PRRG2,
HMGB1, JAKMIP1, GALNT18, GRPEL1, PNOC, PEPD, SKI, SMARCA5, HNRNPA0, SAE1, PRMT2IP, MYCBP2, SMIM10L1, NR0B2, GMPR2, MIIP, PRRC1, SNRNP70, MICOS10-NBL1, PHAX, CYP20A1, GIPC1, MYO6, PIK3CB, TMEM200A,
RAX, LENG1, WDHD1, PACSIN2, ZXDA, CPSF6, MISFA, SDAD1, HNRNPC, ERV3-1, LIMS2, TYSND1, FAM227B, COX19, SLC4A4, UBN1, PRADC1, GPR180, MGAT4B, PPP1R15A, PDHX, PRPF18, RNF157, URGCP-MRPS24, ICAM5,
PDIK1L, MAPKBP1, RNF25, PGGT1B, TRBV6-7, ALOX15, DNAAF8, SIGLEC5, UNC119, B2M, VEGFB, PPP1R18, PPP4R4, DHRS7, RALYL, HHLA2, CLNK, EMP1, DST, OPTN, VEZT, CDH2, HLA-DPA1, HSH2D, CUL7,
TMPRSS3, SPHK1, FAM174B, SSU72, MPHOSPH10, CD34, NR2C2, FCGRT, ZNF559, ZNF292, ALG8, ATAD1, HDAC3, PRPF40A, VCF2, NME6, NEDD1, RASSF2, EFCAB7, LMBR1, HS3ST5, BTK, SHQ1, CXCR6, BTG2,
CFAP418, PTOV1, SFPQ, TBK1, VANGL1, IER3IP1, CBX3, ZNF383, CTRC, LARGE1, PDCD10, TSR2, PHB2, DNAJC6, H1-1, MUC1, RNF43, SYNC, RGS12, ZNF280D, ATG3, MAP7D1, CD200R1L, PMF1, TENT4B,
PLAC9, MTO1, SLC5A10, MLNR, PSD, SAP130, STAT4, PARD6G, SLC52A2, IGHV2-70D, SPRR4, ANKRD23, HSD17B1, OGFR, LRCH3, LY6H, USP51, RABL2A, MT-ND3, PYGB, DNAJC10, CAMSAP2, RPUSD3, PLIN2, NUB1,
ZFP82, CCT6A, CCNH, IPO4, TNKS2, MUC5AC, SPOUT1, DNAJC24, ZNF253, YPEL2, IL21R, BCR, ZNF106, SCAMP1, SUCLA2, KLF6, HIVEP1, PGAP2, WDR55, GALK2, NLRP3, CLHC1, SLC2A4RG, ACBD7, GAS7,
NRG1, MTFR2, ZBTB22, TRAJ7, ATP2B1, TPSG1, ARRDC3, SCRN3, PLBD2, NUP42, GDF5, BICRA, CASP8, SHANK1, AGBL2, TOM1L1, RNPEPL1, UBXN11, METTL23, C3orf62, HMGB3, SLC43A1, FAM110B, LURAP1, PRR29,
CCDC194, TARM1, VOPP1, DRG2, PRLR, CLASP1, EGLN1, MEF2D, IL24, PHLDB2, NBR1, SMAP1, TSEN34, KMT2B, FBXO25, GNAT1, TNFSF18, B4GAT1, IRF2BP1, CNPY2, TRPM7, RAPGEF1, BCKDHA, LAMTOR2, WDR76,
MED22, CBFA2T2, SPINDOC, PPP1R11, FRYL, BSPRY, S100A11, ATRX, RPS28, CPLANE1, MOB1B, CLDN3, HPCAL1, C16orf54, PELI3, HGSNAT, USF2, STKLD1, SH3RF2, NPC1, PXYLP1, HSPG2, ANAPC13, GCGR, MTAP,
TMEM176B, PARVG, YBX2, FAM13B, RBM39, TPD52L2, PDSS2, SLC39A10, HK1, RIN1, CDK5, PYCR3, DLL3, TBR1, HEXIM2, MAST2, VPS25, MAP3K7, B4GALNT1, SUMO3, ZNF860, MESP1, GEMIN5, ZNF200, IGF2BP2,
SLFN12L, DEGS2, SRC, TAX1BP3, ZNF705A, RBM41, FOSL2, RSPH14, ZNF596, SLC7A6OS, GLYCTK, LHFPL7, ZNF22, PEX39, RAPGEF6, EAPP, MICB, PKP3, EXOC6, SERGEF, SLC35H1, GALK1, INTS4, UBE2K, PRICKLE1,
CDC20, TRIM47, CHPF, ACADL, IL17RD, PRR4, TSSK1B, SEC14L1, TMCC1, PTCD3, FDPS, CALM3, SRPK3, TOM1, QNG1, KDM3B, CDK7, ASB8, POLL, INTS12, KCTD6, POLA2, ATOH1, PIK3R2, OXCT1,
ATP4B, PSMB8, WNT2B, NAP1L1, ADCK2, DMWD, LPAR6, SCN5A, ZNF627, SMIM33, ZNF585B, SYMPK, DUSP10, TSACC, ZNF511-PRAP1, GNB5, CCL3, PLIN5, ATF1, C19orf38, PGCKA1, NKD1, MIGA2, HSPA8, IRF2,
GLIPR2, STOML1, TMEM38A, POLD4, ANPEP, IGLV7-43, PNPLA4, CAMSAP3, MEMO1, DELE1, SLFN11, SLC25A40, TNRC6C, TPP2, RPL39, KLHDC9, UPF3B, OMA1, KLHDC7B, ARHGAP11A, PIN4, TMEM164, MRM3, KCNMA1, PDE12,
SPATS1, ORC4, AP3M2, FOXF1, AKAP9, ENG, SFXN2, FSCN3, LDHC, PAPLN, ZSCAN26, IGLV4-69, RUNX2, TRIM39, LOX, ZRANB2, TRMT2B, SLC7A5, ADAMTS19, NME7, TAF7, MED13, MUC13, PHLDA2, SNAP23,
TMEM167A, C9orf40, GFUS, ZKSCAN4, PFN2, PRTN3, PIK3R6, SH3BP1, L3MBTL1, TBC1D7, FBXL15, EEPD1, TMEM201, PROKR1, POMT1, NOMO3, NFE2L3, ZNF491, ELAC1, SLC7A1, ZNF763, SSPN, RUSC2, MAPT, MRPL22,
ZKSCAN7, ZSCAN21, UQCRH, KNSTRN, UBE3C, PSD4, LYVE1, HES1, ZNF713, ZNF100, PLSCR2, REM2, USP46, CA13, DNAH8, TTC39A, TMEM208, SEPTIN8, GATA3, MRPS21, NDC1, FKBP2, HMG20B, ZNF500, CCDC157,
FDX2, PARP16, CDK2AP1, NINJ2, CAVIN1, TRPC4AP, DCLK1, AMBRA1, ADGRE5, TNNI3K, NKAIN4, ANKRD12, BORCS8, IPO13, SUPT16H, POLR2B, ATP5F1D, ZDHHC12, RPE, SNX14, BYSL, PPP4R3B, MAP2K6, HIRIP3, TUBA4A,
IMMT, CDT1, FST, ARSG, SHMT1, C11orf24, TBC1D2B, MMEL1, ITCH, RTF1, NNT, PHTF1, CDCA7L, PASK, ADCY3, GMEB1, TMX4, TAF4, ACO1, ZBTB21, ABITRAM, MOB4, POLR2A, TRPT1, BHLHA9,
TNFRSF10B, C10orf105, DDX21, RPS6KA1, CYB5D2, BCORL1, PTK2, RIC1, FAM217B, PSMC1, TRDJ1, EIF3I, IAH1, CHM, ZCCHC10, CCNO, MRPS5, HEMK2, SRBD1, CD164, TTC9C, CNR2, RFX5, MRPL3, KREMEN1,
GOLGA7B, NR4A2, ZNF507, PRELID2, ULBP3, MYL12A, PAM, KANSL3, RBMXL1, TM9SF4, NEGR1, GAB2, ORC6, DNAH7, DYRK2, TMTC4, ZRANB3, CYB5R4, B4GALT4, TMEM237, BRAF, VCAM1, ABCC11, ARHGEF3, C22orf15,
MRPL34, TMEM41A, INTS3, PRRT2, SEPHS1, CLPS, NDUFAF7, TGFBR3, MRPL17, RHBDD2, EPOP, CNP, KAT8, GIMAP6, FECH, PARM1, CABIN1, SETDB1, DIS3L, MT1X, SORCS2, CMC1, HDLBP, NDRG1, ELSPBP1,
PGAM5, CFAP20, CMPK2, SEMA4B, STARD3, SLC38A5, MSH4, PIGF, SYT5, CFAP52, GPS2, BCL7A, F10, IFRD1, KBTBD11, ZC3H4, ALG2, MECP2, GDPGP1, MRPL44, ZNF707, CDK10, PDCD2L, NUDT19, VPS13C,
SMAD4, ZNF732, LBR, CCDC102B, PRDX3, DMXL2, COIL, TRAJ42, PPP2CA, ENTR1, SUDS3, NHEJ1, DLL4, ALOX12B, ARHGAP10, SIX4, ZNF717, RRM1, HIPK3, CFAP36, LRRC9, RPUSD2, ERCC6, ZNF517, SAMD8,
LSM4, PPP5C, CKB, XRCC2, RCN2, TMEM132A, MED9, GNG5, NME2, N4BP3, ARHGAP31, TPST1, TMCO4, MFSD12, HIKESHI, NPAT, ZNF335, VGLL2, PPM1N, ZNF671, SLC36A4, BMP4, STMN3, BMPR1B, RAB29,
KCNK9, CCL5, TTI1, SNX19, CLK2, TMED2, SAYSD1, RBM6, UTP6, DDN, SNAI3, MAPKAPK5, PACRG, KCND2, CENPS-CORT, ZBTB1, SPAG1, NEURL4, FOXN3, TNRC6B, ZNF140, RBM14, PXK, PIAS1, CNGA1,
MICAL1, TSNAXIP1, SIGLEC12, SYNM, TULP3, SRRM1, DIP2B, TMEM192, UQCC3, GSPT2, GPR148, CDC14A, MRPL37, SCNN1G, ADGRB3, B4GALT3, FKBP14, FER, HSF2BP, ALKBH7, PPEF1, CLASRP, MYLK4, SH2D2A, MAP3K11,
ATP4A, JUND, WDR48, WDR70, ATG2B, CEMIP, CCDC83, ELMO1, ZNF318, JMJD4, SNRPF, NPAS1, VASH1, CACNA1F, RPL11, ZNF586, RGS14, C2orf69, ADPRH, ROCK1, SAT1, PLD4, HELT, TIMM9, GDNF,
CPVL, FRS3, RDX, CRAMP1, LIN7B, IGKV1D-43, HDGF, GNL3, CAPNS1, SHF, UTP25, PJA2, ACKR3, SKAP2, ADAT3, WDR75, TTC14, EDEM3, MRPL10, CALB2, IFITM10, TMEM223, DCPS, RPS11, RAB23,
KLHL7, PTPN4, PHF8, ANGEL1, HOMEZ, CNOT3, MBD3, ZSCAN23, TNFAIP1, SLC27A6, RRP8, SUPV3L1, MTMR4, PCTP, MTCP1, TCF12, SNX5, UBE3B, ANKRD44, PSMG1, MSRB1, ZNRF3, CREBZF, IFITM2, CDHR2,
MPI, SPTLC1, C21orf91, SRGAP3, RFESD, NUP98, SLC22A23, CHRNA6, CAMK1D, SELENOW, RAPGEF5, MMP17, CCNI, ATP11C, CELSR2, SLC1A1, EDEM2, NYX, NDUFAF6, ERAP1, CCDC88A, ALG10, WNK4, KIF19, LAT2,
CD5, GDAP1, BZW2, DDIAS, USB1, NFIX, MIDN, ELMO3, CERK, OSBPL3, CTXN1, SAMD10, LAIR1, CAMK4, OSTC, GNB1, MRPL24, PPIH, CLPB, F2RL1, TSNARE1, KIFC3, FRG1, MYOM3, CLSPN,
SLC30A7, ATP1B4, AKR1A1, EBLN2, VTI1A, GSAP, POLR1G, KATNAL1, POM121C, SEC23IP, FAM241B, PSME1, CCDC184, TMEM134, FYRD1, ZNF496, ZNF480, AP4S1, AGPAT3, GPSM1, NEURL1B, CHIC1, C8orf58, DIPK1B, N4BP1,
ENPP4, NOTUM, TFAP4, SLC25A32, DNA2, SLC51A, GPR183, SPACA3, SELENOO, MCM2, CCNG1, SLC16A1, PTBP1, DLGAP5, PARVB, COG7, DPYSL4, LACTB, ATP5PO, SHANK3, C1orf53, PSCA, YPEL1, TMEM71, MEGF10,
GLS2, ACTG1, CEP95, NDFIP1, EMC1, CIMAP3, SAMD11, AMOT, TNPO1, BEND4, ACADVL, GNG4, CNBD2, PNKP, CSF1R, ATXN7, PSMB4, PPARD, SUCLG2, CDR2, PDZD9, PLEKHA3, KDM5B, SRXN1, ZNF503,
ENPP1, LLGL1, TRPV2, VASH2, CRTC2, NECAP2, ZFP90, JRK, IL2RB, CORO1C, TMOD2, TRAJ34, POLR1F, PCDHGA3, NFX1, GGH, POU6F1, COA8, TWF1, KLK15, RPS29, ESCO1, H1-10, YARS1, LRPAP1,
BATF2, EIF1AX, ARV1, SRRT, XRN2, CCT3, TRIM8, EBPL, SFXN1, EDC3, GPN2, DCP1A, PLPPR3, HINT3, TPBG, PICK1, MROH6, ARHGAP5, UBE4B, SLC17A7, SPOCK3, BFSP2, ODF2, TMEM143, GEN1,
RASGEF1B, JUP, YME1L1, TNFAIP3, NSA2, AMIGO3, EPM2AIP1, ZC3HC1, SLC33A1, ITGA2, BRI3BP, ECHS1, RPL6, TDG, MED29, GNAT2, RAD1, ANKRD34A, WDR82, RIF1, OR2AG2, VTA1, TRPM2, CDKN2B, NEIL1,
AIG1, DDX47, NARS1, CCDC122, RERE, CD82, NME9, BLNK, FCGR2A, SACK1D, NLRC5, C1GALT1C1, PSMD6, TXN2, PCIF1, SRSF6, PRDM6, RGL1, RHPN1, FAHD1, NDUFV2, S100A5, WSB1, CROT, DDX49,
MRPS30, QTRT2, TRNT1, ARIH2OS, CSNK2A2, TPH2, PLOD3, PRKD3, JMY, KRABD3, GPD2, EXOSC10, RBM20, UBXN10, H2BC5, KLHL29, FLNA, TAF10, SSNA1, IGDCC4, LRRC45, MYEF2, POLR3K, ICA1, AK8,
ARFGEF1, GEMIN6, BBX, PRPF39, EFNB3, HADHA, C9, FAM220A, OGFRL1, RAB3IL1, APP, DCDC2, MLLT10, PTH1R, GALR3, DENND10, CLCNKA, FAM199X, PYCARD, BRF2, SCN4A, FAM117A, NOL3, PPIB, DUSP1,
FOXO4, WDR24, ERICH1, CCDC183, PSIP1, RAB1A, RACK1, FIBCD1, CLPP, ZBBX, JAKMIP2, DCAF11, INPPL1, RIT1, RELCH, ZNF461, FLNC, MGAT5, C5orf22, RNASEH2A, NFU1, STAM2, TFB1M, NUFIP1, SPRYD4,
IL10RB, LINGO1, ME3, NUP205, CYFIP2, FSBP, FBXO21, TUFT1, LGALS9, DERL1, PCYOX1L, SUN1, RPGR, CRYBG2, COPZ1, GPR155, CIB2, SENP5, MAS1, PSTPIP2, OXLD1, TEX30, COA4, ELP1, CEP78,
TACSTD2, STK17A, PSMC6, PITPNM2, HDAC11, DRAXIN, RABGAP1L, GGACT, MCFD2, CORO2B, SSTR2, TMEM232, CHST13, KTN1, RNF6, PLEKHB2, GTF3C5, ZCCHC2, NEURL2, HYLS1, FLT1, WDR13, CTR9, MANBAL, RPS6KA4,
MT2A, THUMPD3, ZNF621, DNAJB1, APH1B, SLC16A11, TPM3, REX1BD, TRIM71, LAX1, ZNF394, SCAI, MAPK9, SPATS2, CATSPER1, NCF2, B9D1, SUV39H2, GAREM1, CATSPERE, ST18, FLII, GALT, ROGDI, ALMS1,
GAREM2, BMAL2, ZNF286B, NKIRAS2, TGOLN2, RAB34, MMUT, CLPTM1L, PGM2, SGPL1, PRSS36, AVPR1B, SDC4, GVQW1, CCRL2, C2, BOLA3, PAX6, EZH2, ZFP30, USP19, HIC1, XAB2, REEP6, MMP23B,
H3C15, KIF3A, ELP4, GNG7, DNAJB11, SP110, USP7, TYK2, ZNF600, SPOCK2, INPP5B, GFRA4, ADIPOR1, LYPLAL1, COL22A1, SGMS2, NLRC3, POLR2F, DCXR, CD320, PLCL2, ABHD17B, TAPT1, TAFA3, NUDT16L1,
NT5DC2, CCL20, ZNF641, DNAL1, ADHFE1, ZNF839, TANGO2, SAR1A, PDIA5, UBAP2L, FFAR2, MSN, HMBOX1, FBXL19, JMJD6, PLCD3, ANKRD24, ATP5PB, FRS2, NEK2, PRIM1, ECE1, PRRX1, RAB15, TSC1,
C1orf216, CTTNBP2NL, VPS35L, IGKV3-11, TMEM138, CAMTA1, DEPP1, DCUN1D5, SLC7A10, INIP, NLRX1, ANKRD18A, F11R, CEP70, AP1AR, DLAT, MRPL50, POLR3B, CACNA2D2, TIMM21, NUDT14, CDKL4, SLC6A3, RASD2, NELFA,
CELF5, DIP2A, BRD1, DNMT3A, SYNGR3, SUPT4H1, VPS26C, ZFYVE21, CINP, PRR14L, NIBAN3, HK3, FRMD4A, NCK2, PRH1, CNMD, SETD3, GOLT1B, CCDC102A, FAIM, LIPC, TRIAP1, TMEM266, MED18, PCBD1,
ARF3, DOC2A, HAUS3, ZNF584, PCYT1A, ARRDC4, ASB6, ING5, LIMK1, PPM1H, RPL37A, PPFIBP1, LRRC23, CHORDC1, PLPP6, CREB3L2, IBTK, GPR62, POLR2D, RHOF, FAM114A1, KIF11, MIB2, CAMLG, GSTM1,
SDCCAG8, B4GALT6, RSRC2, PMVK, CCDC97, CHTF8, TEFM, NLK, AMZ1, CCAR1, FAABTP, CACNA1D, BAZ2A, ELP5, DOCK9, SLC39A4, EHBP1, USP11, EPHB3, ATP8A1, NSD1, ALPL, AXIN2, TBX6, FLYWCH1,
LRRC74B, SRRD, GPR20, ASB1, FMNL2, EML6, PTPRS, COX8A, LRBA, CDH1, SMAD6, PHF20L1, NHSL2, ZC4H2, PM20D2, ATF6, DNAH17, NFE2L1, TMEM63A, TMEM250, THEM6, DDAH2, PTTG1, RLF, NOC4L,
TRIM11, SLC9A1, NQO1, ACTR3, ANKRA2, ANK1, ADAR, CDCP2, TMEM135, CASP3, TSN, RNF146, ZNF423, VMA12, DCAF16, NOG, TTC19, CLPX, FIZ1, ACAD8, ZNF780A, DHX33, CWF19L2, SGCE, KCNK3,
PHKA2, NALCN, ODAD3, SS18L1, PGF, MRPL54, PACSIN1, CTDSPL2, IL15RA, STRIP1, MORN2, RRM2B, CUZD1, ATF3, REPS2, VAMP4, SELENOI, MSX1, RNF187, TRIM23, NPRL3, KCNJ15, CBR1, IGF2R, R3HDM2,
SYNDIG1, PDLIM1, SYNE2, SLC38A12, PRKCE, RAB3C, CKM, TMEM9, PDCD1LG2, LMNB2, GGNBP2, RNASE11, MCM5, MVB12A, RASGEF1C, TRDC, PLVAP, EFNA1, FRMD5, ARPC5L, N4BP2L2, NDUFA9, DAPK1, RUBCN, RPS4X,
TUNAR, MTMR1, MMP15, DDX55, YWHAG, PLEKHO2, FNDC3A, CHMP4B, RBM10, ZNF841, URB1, TCN2, DNAL4, RAB27B, SIGLEC9, CHD8, AURKB, CEBPZOS, AMACR, APOL3, CDKN1C, ARHGAP42, FRY, CR1L, SYNE1,
LINC02694, ANKRD50, ATP5ME, EXOSC3, EAF2, TMEM176A, SPAG9, ITGB1BP2, CCT6B, NELFB, TMEM63B, USP21, HPDL, PELI2, ZNF34, DNAJC30, IGHV1-24, P2RY14, TOGARAM1, POLG, HEY1, NSUN5, ARRB2, BLACE, PIP4P2,
SRPK1, CASP6, TMEM181, ATP11B, LARP4, MACIR, RBMX2, BST2, CD55, IL19, TCP10L, CELSR1, NAPA, SHH, TBCA, RFX8, CD24, MAN1B1, MEI1, SIRT6, SNRPD2, LCP1, ZNF431, FLVCR1, TNRC6A,
ZNF808, ING4, ZNF177, NCOA7, CCL22, SLIRP-OT1, EZH1, PRR34, CUEDC2, LAPTM5, SLC9B2, NT5DC4, ARL2, TDP2, SLC9B1, CLEC14A, IGBP1, LILRB4, LRRC4C, NPY, VRK2, LCN12, ARHGAP21, RAB3B, AIMP2,
LY6G5C, LYRM2, CEP44, LIG1, AP1G2, MARF1, HEMK1, H2BC3, WASL, SPEN, KICS2, TTC16, UBE3A, CCDC152, C1R, GP6, C22orf23, TRMT44, PPP2R5C, TRAJ30, SMYD2, NRP1, CHEK1, UBAP2, ITGB3BP,
GHDC, NPPB, CTDSPL, ERFL, ACAP2, TRIM67, ZNF404, ARPC5, DBN1, DNM2, SUSD4, EMX1, FOLR1, MRPL46, ST7L, EEF1AKMT2, NME1, DNAJC21, ARID4B, HNRNPLL, B3GNT7, ASPHD1, MS4A3, POGLUT2, ZNF488,
TRGV2, GLO1, HERC3, COL9A3, RAB35, ASPSCR1, PEX5L, TRMT61A, TRBV18, NDUFB2, CCDC126, OXSM, ASL, NT5DC1, ZNF593, MED8, ARPP19, CCL3L1, NUP188, SNRPD3, NRBF2, KCNJ2, B3GNT5, SHOC2, HILPDA,
CSF3R, PACS1, COL24A1, PTGDR2, CSNK2A1, ID2, TLE3, RSPH3, PIGN, ANP32B, CENPQ, EFCAB12, CPNE4, SLC25A14, ZNF267, ARMC1, TSPAN3, CCNG2, HS3ST3B1, FYN, AKT3, INVS, AVEN, ARL11, MRPL15,
MRPS22, ROCK2, S1PR4, PAAF1, LILRA1, LAIR2, PRKAR1B, COX16, C1orf167, INO80, BLTP1, PWP1, WWC2, RNF125, SARAF, BCL11B, NIT2, HDAC5, PEG10, C1QTNF4, ABCA13, PSMF1, CYBA, FOXP2, DOCK5,
LITAFD, ISYNA1, LYPLA1, MT-ND4L, CEBPG, NUDT18, PNRC2, NDUFS4, ATG14, CCND1, BANK1, TMEM38B, BTF3L4, SPATC1, RPA1, OPA1, CPSF4, SGSM2, TUBA4B, MX1, MYBPH, MAP3K1, ZNF692, CD200, GALE,
SRSF9, PRPF38B, DDX59, MTREX, ZMYM5, SEH1L, DDX39A, METTL2B, CDC42SE1, UCHL3, MRFAP1, S100A12, SLC4A1AP, CDIPT, GET1, ASCC1, WDR35, SPATA17, DIRAS1, COG8, HYAL2, AFF4, HNRNPAB, ZCCHC7, ZNF829,
ZNF25, SH3BP5, HOMER2, IFIT3, PSMB10, MKRN2, TSPYL1, PRKCD, RNF123, ENTPD7, REXO1, SRARP, MCOLN2, ACLY, RNF180, SNAPIN, KSR2, LDAH, SGTB, E2F6, CHEK2, INHBE, HSF4, ZNF2, CCDC71L,
IDNK, PTEN, NUBP2, MTERF3, RICTOR, ETFA, KRABD2, FOXK2, WDR6, DNAH10, NEUROG2, KCNJ10, BFAR, RAD51, MORN3, ADAM19, APBB3, HSD17B8, LHX2, BSN, DLG5, TRAPPC13, ABCA2, RNASET2, SMAD7,
MTHFD1L, HEXD, RABGAP1, STARD13, BBC3, MRGPRX2, ENTPD8, CFAP206, MAP4K4, ALKBH3, ADIRF, PTPN13, ING1, ITGB2, AIM2, SLC25A37, LETM2, GORASP1, FADS2, PALB2, MSL3, RPS27, DYNLT2, POMK, HESX1,
KPNA5, ZDHHC4, ZNF674, DSE, TIGIT, WDR37, ORAI2, LZTS2, GIPC3, CTXN2, DNASE1L2, PSMA6, FAM241A, TECPR1, SAP30, CLTA, CCR5, PRSS3, MTHFD1, UPK3BL1, RPL21, THBD, MMP24, ANKEF1, YBX3,
CASTOR1, HMHB1, ZNF366, VPS18, MTTP, SH3TC1, GJB2, CD68, MZT1, ABCA7, IFIT1, ZC3H15, SRPK2, UNC13B, DCAF5, IPO11, ZNF398, MRM2, DHX9, HES5, FAAP100, TTPAL, NUDT16, CRYZL1, PIH1D2,
GRK5, TASOR2, PPIL2, CYP2S1, AKAP1, CD14, PPP1R27, TMEM80, FAM107A, IFT57, PPFIBP2, SMC3, TESK2, MAN2A2, CNTRL, ARHGAP29, GTF2F1, CHCHD10, NUDT17, SSX2IP, KLHL28, GPR146, GRAP2, OS9, MRPL18,
NRG4, UBA5, ZNF24, LRFN4, M6PR, E4F1, RNASE6, ITGAL, FBXW2, SLC14A2, PGAP6, ACP5, PIP4P1, HUNK, SKA3, MAK16, XTBD1, ZNF230, COL6A1, RHPN2, BDP1, NRM, SERTM2, CHTF18, IFI30,
DCK, GSTZ1, PRIM2, C3AR1, COX5B, NOPCHAP1, CDKN2D, GANC, GNAL, CETN3, NAMPT, VSIG10L, POFUT2, HMGXB3, PELP1, MTFP1, SLC12A1, ZC3H11D, TMEM78, CATSPERG, GLUD1, CCT7, LNX1, MSH3, LTB4R,
EIF4H, IL40, MLST8, ATG2A, MCMBP, MED15, RFX2, HERPUD1, SNX2, CFAP100, KCTD21, H2AC11, VSIR, LGALS3, ZNF260, NUDC, SDS, PGAP3, TMEM119, ECD, REEP3, ZNF695, PPP2R3C, ZNF138, TBC1D15,
TNS1, RPL27, TTC12, BRF1, NBPF3, LRRK2, PUSL1, BCAR1, RPL3, SMAP2, SMUG1, NCEH1, LDHB, SENP2, MOCS1, ORC5, NPR2, IGLV1-51, ZER1, AOPEP, SLC12A6, RPL38, RAB7A, FSD1L, P2RY10,
PAAT, CABLES1, TRAPPC2, OAZ1, CHAF1B, ZFYVE19, ZNF622, B3GNT4, ARG2, ZEB1, ZNF843, ZNF566, GAR1, ZNF525, SMIM20, NID1, ERLIN2, RBM28, LRRTM1, DENND1C, CHAF1A, UBALD1, NPTX1, NSUN7, SLU7,
HCFC2, CAD, DPH5, ALKBH2, TBATA, PDXP, AP1S1, DDIT3, CCDC82, RAD51B, UQCC5, PRKN, OXER1, TFPI, CDADC1, C11orf68, CD59, EOGT, FIG4, POLR2J3, FLVCR2, SLC25A22, RNF144B, MAP3K9, TMA7,
SPART, SPACA5, ECI1, NT5DC3, MNT, TBCCD1, HPS5, ATP6AP1L, PABIR1, CES3, C3orf49, METTL6, C1QTNF6, TRMT112, CLCNKB, EFCAB11, GPSM2, CCDC112, MXRA8, IRF3, SERPINE1, C4orf33, GNAZ, CENPBD1P, C6orf52,
PSMD3, FAM120A, POT1, RWDD3, PRR5, PCDHGA10, TRIO, OTULIN, TRPC1, TAGAP, RMND5A, CRPPA, STXBP5L, VAV2, PLEKHA5, GLIPR1L1, RTRAF, APBA1, RUNX3, CREG1, KDSR, MSMP, SSC5D, RPL36A-HNRNPH2, STEAP1,
ICAM1, THSD1, PPAN, LRRC8D, TMEM94, CARS2, STIMATE, RAB3D, DDX60, AZIN1, POLR3D, ATP5MF-PTCD1, CTDNEP1, RNLS, CTSB, PFDN2, ATXN10, ADRA2A, MRPL40, IGKV2D-40, EMP3, MACROD2, TNK2, SCML4, UBE2L5,
NEDD4L, MLYCD, ZNF26, ASB16, SDF4, UBAP1L, NUDCD2, P2RX5, FNBP4, MSS51, PLEKHH2, HSP90AA1, H4C1, PAFAH1B1, CHMP1B, PSTPIP1, B4GALT2, CCDC15, BMPR2, SLC31A1, ITPA, DBNDD1, WASF2, DEDD2, TEX46,
ACP6, ZNF724, SIGLEC6, CNOT2, EXOC7, CD3G, PYGO1, SCN3A, ZSWIM8, ORC1, RNF34, IRGM, COPS4, KIF13B, MRNIP, GRPEL2, HLA-DQA1, VDAC3, KDM2A, GLP2R, MPZ, S100B, RUFY4, CDK2, CAP1,
CUL4A, CCDC40, TBC1D1, SS18L2, VARS1, RAP1A, GLG1, TBCEL, HMGN2, TRIM69, USHBP1, ZNF527, IFFO2, KCNK12, ZNF165, SEMA7A, GPR160, DNMT3B, VPREB3, USP50, MTSS1, PPP1R3B, PTPN22, HMCN2, HOXA1,
DSTYK, PIGX, MYO18A, EYA1, RIOK1, ZNF543, ARL6IP4, H1-4, NMT1, NUCLEOLIN, ATXN2, FBRS, IMP3, PPIL4, B3GNT3, CFAP54, DNPH1, TTC17, EBF4, SOS1, NIBAN1, NDUFA1, TMEM129, FHL1, PGP,
RAB40B, MATCAP2, WFIKKN2, RFC5, VAMP7, ZFP2, MS4A6A, SLC35F3, MCEMP1, DDX20, LRRIQ3, DYNC2LI1, CUL1, UHMK1, FXR2, CYCS, DERPC, PLD6, DHX15, ARMC2, PPP6R1, HSP90AB1, SGMS1, PES1, ASIP,
RAB21, CFAP298, CNOT6L, SMG7, IPCEF1, ZBTB41, TMED3, GPBP1L1, LOC645967, PAN3, TIMMDC1, PARP12, PHC3, CISD3, RABL6, METTL9, LINC03040, MRPL36, PSEN2, CAPRIN1, XPR1, SNX16, GOLGA5, KCNK1, SNRNP48,
NOL7, ROM1, SCD5, RAB11FIP1, DUSP3, CAV2, TUBB3, EWSR1, PYCR2, DISP3, PSMB7, PINLYP, IRF7, SMIM1, CDCA7, DHX35, GFPT2, RPS21, DCAF6, FSIP1, CARD14, APOBEC3A, CNOT9, IARS2, HEATR5A,
ELOVL6, SP2, ETAA1, WDFY4, THEMIS2, CFAP157, CFAP68, KIAA1586, COL26A1, FUT7, PDE7A, GPANK1, DDOST, ITGB1, PPP4R2, SFTPA1, GRID1, RPRML, RNF166, TEKTIP1, ATP2C2, MBD4, AZU1, TMEM231, SNX15,
NPTN, SIAH2, CNN2, ASGR1, ZC3HAV1L, ZDHHC17, MEF2A, CYP46A1, FAH, SPEF1, TMEM59, HLA-DRA, FBH1, PLXDC2, ZNF75A, C1orf74, CHST7, IPO7, NDUFAF4, MED12, EPHA5, ZNF783, ETFBKMT, ATRAID, KCNMB1,
POLD3, COMMD7, LILRB1, PSMB9, VPS45, SCAF4, PLAA, IL4I1, ALKBH1, MS4A5, FLCN, IGFBP4, IFT54, CYB561A3, CHMP2A, CEP97, NAT8, RPL26, SPDEF, ERCC1, KCNA3, ADCK5, INSC, TPRN, ZNF184,
CACNA1A, WNT1, KDM5C, AHCTF1, SH2B1, DIABLO, CAPN11, USP8, GON4L, ZNF852, SLC61A1, H2BC21, BPGM, SNX8, CORO1B, ACER2, CPED1, KCNK4, C22orf39, EHD1, PIH1D1, TRBV30, CENPN, IFNLR1, SNW1,
DOCK2, BICDL1, TEDC1, S100A2, PHB1, ITGB1BP1, ARID1A, SLC25A44, TMEM234, RC3H1, AP5M1, MCU, PDE2A, MACC1, ZMPSTE24, GON7, ZNF10, DCAF13, HCFC1R1, IGLV1-36, TOP1MT, DPY19L3, RAB2A, ELF2, H2BC11,
HSD17B12, HNRNPA1, CCAR2, HSPB1, TLL2, ATP9B, RAF1, CCDC9, CD3E, HAT1, HES6, NUBP1, COX10, WIPI2, LOC112694756, TOR1AIP2, ADAT1, PSMC5, RBP5, ZNF587, THAP4, TBX10, BMF, C17orf75, SLC16A6,
RPS6KB2, GNA12, DBR1, CREBRF, PNPLA2, DDX60L, MYO9A, CCDC47, PSMB5, ATP6V0C, STX10, SLC35F5, HNRNPH3, PNMA5, SMIM12, GLB1L3, ALAS1, UBA3, SLC20A1, PARP9, PRKX, AKT1S1, PHYH, KRT80, IL2RG,
E2F4, POLR2J2, ARPC1A, USP20, CYB5R1, ELMO2, PCCA, ACTN1, CMAS, TMEM106C, LCMT1, LRR1, TMEM150B, SYNGR4, PARN, EOLA2, FAM193A, GASK1A, MCM4, ZNF430, SRI, AKNA, TMEM62, KLHL11, EGFL7,
UBE2R2, KCND1, LPIN1, GPR108, SAAL1, GRIPAP1, PLCB3, MRTO4, APRT, ZNF367, TCEANC2, NR6A1, TEX38, MTX1, GOLPH3L, XRCC4, ACVRL1, CTSA, ASF1B, YPEL3, MTA1, RCN1, ZNF236, CD9, TGFBR2,
SMAD1, GNPDA1, PSMD14, ADD3, EPS15L1, MON1A, PNPLA6, UROS, MLC1, GGT1, PLEKHF1, MTIF3, SLC27A4, PPP4C, MEA1, PCNA, SYT8, AP3M1, ACVR1C, DNAJC19, CAMK2B, TMC8, GAB1, DMC1, TOR1B,
SORT1, ZNF549, SYNRG, BSND, CEP295NL, RBPJ, PARVA, TEX35, ELK3, ACSF3, CHRM4, TMEM254, CDHR1, ANKRD63, WDR31, ZNF703, RNASEK-C17orf49, UFC1, RNMT, PLXNB2, SEPTIN9, ANKRD13B, PACC1, TRAJ22, CSDC2,
TBCK, ACP4, RASAL3, PFDN6, MPDU1, LY96, TMEM79, NME5, LIMD1, RPS27L, DGKH, SYS1, CTU1, SPINT2, ERP44, CCNYL1, SLC10A3, OGT, RPS10, KANK1, CDC25C, PEX10, ADIPOR2, H2BC13, HAPLN1,
C5orf63, ACTB, FBXO7, NEDD8-MDP1, SLBP, KHNYN, NFKB1, RASSF5, TUBB2A, BCL2A1, TET1, NUP37, SCAND3, LIPT1, CIP2A, TMEM105, C14orf93, DNAJB6, FKBP1A, ATAD3B, XRCC6, PTCD1, HNRNPUL2-BSCL2, CTLA4, EML5,
SAPCD2, TMEM209, TVP23A, MUC5B, HAX1, ALG3, SYNE4, SETBP1, SLC12A3, CFAP70, SAMD14, RSPO2, ANKRD9, NKX6-2, C14orf119, RAB1B, MBTPS1, RYBP, ZNF497, RBM38, CCDC93, SIGLEC14, CNIH3, PI4KA, CUX1,
GEMIN7, KIF13A, PHACTR3, PCDH7, ACOT9, TRAJ35, TARS3, MYMK, JAK1, GIPR, ADO, ZFHX2, UBE3D, CCPG1, UBAC1, HEY2, RPRD1A, STX18, DHX58, ALOX5AP, LNX2, DUT, UCK2, CTNND2, NPC2,
HAVCR2, ENTREP2, MEX3A, DDX51, SEC22A, HS1BP3, C19orf44, SLAIN1, LRRC59, LNPK, QTRT1, MS4A7, MGLL, PTBP3, NOTCH2NLA, TCF25, ZNF563, ZNF438, ARHGDIA, GEMIN8, TYROBP, IFT20, SNX9, EDF1, TMEM59L,
OSCP1, FBXL9P, PPP1R14A, AREG, TPPP3, MTURN, CD84, ARHGEF6, F11, ST8SIA1, CLSTN3, QSER1, PRORP, MAPK11, SCPEP1, SERPINI1, PCDH12, DHRS13, SMDT1, RAVER1, FEM1C, MEX3C, GNG8, VPS13B, MBIP,
CAPN7, DNAJB4, GABBR1, FYTTD1, G6PD, APOBEC3B, ARAP3, NOM1, CCDC110, MX2, EFHC2, ECT2, SLC2A13, CCT8, QTMAN, KNDC1, MYRF, RAB39A, PAXBP1, ITPR3, COX14, FBXO45, PSMD2, PAQR7, KPNA1,
MYBL2, TTC22, CPT2, MANEA, CCM2, YWHAB, PYROXD2, TMEM39B, TRAM1, PCNX1, ZCCHC24, TBC1D32, UBE2H, NAGK, CDC14B, MAPKAPK3, ATP6V1G1, OSTF1, MUTYH, DDB2, SRD5A3, RTL10, ATP6V1H, FOCAD, KRTCAP3,
MAP1LC3B, TDRKH, UST, MTERF2, ATP6V0E1, NSMCE1, RPL36A, LRRC28, TXNDC12, ACY1, ULK3, RGS9, CRLF2, BIRC5, ZCCHC4, GTF2I, REEP4, MANEAL, PRMT9, C15orf40, STXBP2, CGGBP1, ARAP1, CST9L, ARHGEF18,
NUTM1, LEFTY2, RPAP3, CBY2, MBD3L1, WRN, DGKE, IPO9, DDX54, BAX, C16orf46, SCMH1, TTLL11, RCN3, MPRIP, VASN, ELAPOR1, IQSEC3, RNF145, PLCB2, ARFIP2, WNT3, CTSG, SMIM26, MRPS10,
ANGPTL2, RDH5, CES2, NDUFA3, HAUS8, TMPRSS11F, BORA, SEC11C, UTP23, UBE2G2, FNDC3B, TCERG1, RWDD4, S100A1, UNC5C, MOB3C, NPEPPS, DDX18, PLEKHB1, YDJC, CCHCR1, ETV5, TLR1, CYP19A1, TRAF3,
IRS2, TRIB3, ASXL2, TMEM70, SERF2, C9orf43, TUBGCP3, EMC3, TRAPPC8, MTF2, GNL2, INSIG2, NCOA4, MGAT3, WNT11, DYNC1H1, ARHGEF40, CXCL8, KIF5B, NOSIP, SBK1, NSMCE4A, SLC41A3, STON2, NDUFA10,
IRF9, SKP1, MFAP3L, PLS3, PAK2, PRSS2, TBC1D8, IFTAP, KRTAP12-4, SMARCB1, ARHGAP40, SRSF11, CLTC, ALG5, TRAF4, SART3, CADM1, DLG2, ANTKMT, URGCP, HBP1, NHP2, ZFAT, ZNF286A, SET,
MIEN1, GNAI2, PNP, DIO1, RBSN, TRIB1, NACC1, TK1, CR2, IRF8, CCDC50, IGLV1-40, MAPK1IP1L, EMC7, FADS1, KIFC1, OXT, RPL22L1, TACR1, LRRC8C, DPF2, PIGA, KITLG, PRPS2, SLCO4C1,
SPX, MAPK13, SAP30BP, USP44, RABEP1, ZNF888, DNAI4, FGF10, RTN4, SMIM30, GABPB1, HEBP2, SIGMAR1, BLOC1S5-TXNDC5, SSH2, APELA, KLHL36, CRACD, VSTM4, COX15, ARMCX4, CDHR3, MAPK7, UBE4A, MTHFD2,
RNF4, SH2D7, TNIP2, HINFP, GAN, UBR1, CEP63, SLC30A3, CRYGN, TMEM65, NPIPB2, RTF2, LZTR1, GOLGA3, RRAGB, ZCCHC8, TMEM132B, OXA1L, EVL, SELENOF, CBX1, C11orf98, SLC35E1, CARNS1, FBXL8,
BCAS4, MIF, URM1, GIT2, NFATC1, CBFB, SLC12A7, ADAMTSL4, NRN1, HSPE1-MOB4, SOCS1, CCP110, NIFK, TMEM156, TCEAL3, JOSD1, LY9, OPLAH, HMGA2, SRSF2, EDC4, OXCT2, VLDLR, POU2F2, B3GNT6,
OARD1, PHYHD1, METRN, PLRG1, IGFBP6, USP5, RNF144A, TCF20, CDHR4, TACC1, H2AC4, SPRY1, SH2D4B, HAUS7, RSRP1, WFIKKN1, CD2AP, VCF1, DTYMK, NPM2, DDHD2, GABPB2, STX16-NPEPL1, HERC6, ACOXL,
G0S2, BLOC1S4, RBM12B, SQOR, TRNP1, NNAT, RALB, NAPG, CCDC57, ICA1L, IFT52, ENY2, KCNH1, ATP8B1, H2AC25, SEC16A, PNCK, SP3, MCM7, TUBB4A, HMGB2, TMEM50A, WDR3, PKDCC, RAP1GAP2,
DERA, LRRC37B, MT-ATP6, TCF7, PRMT2, CACNA1C, NBPF11, BEST3, PQBP1, TMPPE, MRPS18A, SEC24B, TFEB, FOXRED1, GNG3, PRLH, FRAT1, SETD5, NAF1, ZNF16, CRISPLD2, HS6ST3, APOBEC3H, CASC3, KLRF2,
BROX, SHPRH, TM6SF1, ACTN4, RPSA, MCTP1, CRKL, CIRBP, S1PR3, CAPZA2, TBC1D4, RPS19, PLK4, ELOB, PRC1, COG5, EMB, TEKT1, PDK3, PALLD, WIPI1, MAP2K1, CXADR, KCNB1, FMNL1,
RGL4, BTBD6, ZYX, KBTBD8, CEP83, CEP192, NIPAL4, RPA3, PCBP1, INTS6, SELENOT, TMEM183A, TCEA2, EIF3M, HAND1, PTPN9, BID, SOX15, OPA3, FAM76A, MYC, TRA2A, CTRB1, S1PR5, MSANTD3,
TARBP1, TPGS1, ENPP2, DPP3, CA1, MTRF1, ZNF514, MSANTD4, RABAC1, ZNF326, TAF12, SLC17A9, SMAGP, KCTD4, JAG1, ARHGEF17, LEF1, EGLN3, SLC30A9, ZNF682, GNE, YIPF6, SAP18, PRPF19, SCYL3,
SMG5, EMID1, HSP90B1, CIB3, TMEM222, RXRB, BLTP3B, TNFRSF13C, NIPSNAP3A, HMGN5, PDZD4, SALL2, SMO, UPF3A, ZNF837, EBP, GGCX, EVI2B, FBXO44, RTN4IP1, PHACTR2, CDKN1B, FAHD2A, NFKBIZ, TRMT61B,
PARP1, FIGNL1, CDC16, PFKFB3, SYF2, SESN2, C11orf91, ATP6V0B, EXOSC2, AMMECR1, ING2, NCBP3, MAP2K7, WDR74, UBE2Q2, SMARCAL1, RSL1D1, MCPH1, G2E3, NEK10, VMAC, NDUFC2-KCTD14, BAG2, FAT4, PPP1R16B,
ZNF143, PDZD8, MAL2, RINT1, MAPRE3, LMO1, MECR, TRAPPC5, SDHAF2, CD74, WDR83OS, LIMD2, TATDN2, PPP1R3D, ATG4A, RNF19B, GFM2, COPS6, C10orf143, PEX7, ATRNL1, GPR107, OLIG1, ZKSCAN3, CSPP1,
KIAA0825, VIPR2, FBN1, LSM10, EBI3, AP2S1, TNFSF15, SLC9A5, RUNDC3A, EIF5, KCNE3, DUS4L, SERBP1, MARCHF10, OCIAD2, ZNF510, CDC25B, FGF9, KCTD1, HTT, HIPK1, NKX3-2, B4GALT7, NMRAL1, CCDC66,
SMIM5, S100A6, SPA17, AIDA, TNFSF8, TCP11L1, FRA10AC1, BHLHE40, HNRNPR, PITHD1, FBXO34, GAPT, ARIH2, DLC1, NDUFC2, AURKA, NFE2, APOBEC3F, APH1A, LIAT1, TMEM154, SLC25A33, IQCE, C3orf18, COL9A2,
MAP1LC3A, MICAL2, EIF3D, MTX3, FRMPD1, BICRAL, C19orf53, ALCAM, UBTD1, DNHD1, LLGL2, GLE1, ADA2, TMEM178A, CEP164, GLRX, CHKA, LSM3, EDDM13, INSM1, SERTAD1, SLC8B1, REXO2, FHIP2B, SLC30A1
